Gene list: Cystitis
Species: Homo sapiens
Database: Harmonizome dataset DISEASES Text-mining Gene-Disease Association Evidence Scores 2025
Set type: disease
Association: gene-disease associations from automated text-mining of biomedical literature
Measurement: association by text-mining

Genes (589):
NGF, TRPV1, UPK3A, P2RX3, TAC1, UPK1A, IL6, P2RX2, IL1B, TNF, UPK2, TRPA1, CSF3, TLR4, CRP, CXCL8, ALB, UPK1B, KRT20, PPIG, TRPV4, CD34, BDNF, TACR1, CD4,
IFNG, PTGS2, IL10, KLK3, KNG1, FOS, CCL2, CD8A, IL2, UMOD, TRPM8, RNASE7, NUMA1, ELAVL3, TP53, TGFB1, GPT, IL1A, MPO, P2RX1, PSIP1, CXCL1, KRT7, IL4, HBEGF,
NTRK1, LCN2, IL17A, CRH, TJP1, CDH1, CXCL10, INS, EGF, CD19, TRPV2, ADCYAP1, MAPK8IP2, AKT1, GAPDH, STRADB, ASIC3, TLR5, FZD8, KIT, CAMP, PXDNL, PXDN, CASP3, HLA-A,
PTPRC, NTRK2, SCN10A, IL5, CSF2, TLR2, CCL5, CRHR1, IL18, FN1, CYP2B6, ACTB, CRHR2, MAPK8IP1, MTOR, BCL2, NGFR, ICAM1, PAPOLG, NFKB1, PIK3CA, ARTN, ADRB3, CASP1, ANK1,
SCN9A, MIF, CKAP4, HRH1, FGFR3, EQTN, IL13, VIP, HMOX1, PIK3CG, PIK3CD, SUFU, PIEZO2, CACNA1H, CCL4, PIK3CB, GAL, MMP9, SNAP25, IFNA1, ACE, NLRP3, CD44, JUN, KRT5,
CCL3, ATP4A, ATP12A, LTF, MYD88, NPHS1, GATA3, CTNNB1, CXCR1, SLC5A2, PIEZO1, CD248, POMC, OPRM1, EGFR, CMA1, SLC18A3, MAPK3, CD68, ESR1, CD274, GPT2, CCL11, STAT3, CYP3A4,
UCHL1, FGF7, P3H4, VIM, CDX2, OCLN, TRPV3, ESR2, GSTA1, CYBB, GDNF, IFNB1, CEACAM5, GFRA3, BAX, CD55, PRTN3, F3, ITGAM, AOAH, NCAM1, NOS3, IFNA2, CXCL9, ERBB2,
TACR2, UBAC1, CXCL12, CD46, IREB2, ASIC2, ACE2, KITLG, P2RY6, CTLA4, KRT13, HIF1A, PENK, CXCR4, P2RY4, SDC1, PECAM1, CD86, RNASE3, FGF2, ENG, MME, KRT14, TERT, OXA1L,
F2, CD52, C3, AVP, VIPR2, KCNA4, PCDH8, CXCR2, DEFB1, DEFB4A, PDE5A, GJA1, OGA, P2RY2, CD80, IFNA17, PPARG, ALDH3A1, CYCS, CX3CL1, TRPM3, GPX5, CCND1, CREB1, ELANE,
NOS1, GPX8, PDCD1, GPX7, GPX6, GPX2, GPX3, PDYN, GPR18, MDH2, B2M, MUC1, HLA-B, NTF3, TLR7, NOS2, CNR1, NTF4, TNFSF13B, MMP2, PTGER4, REG3A, IL7, CXCR3, CYP3A5,
SRC, IGF1, NT5E, CLDN2, CXCL2, NFKBIA, IDO1, TRPC4, GSTM1, FOXP3, REN, VIPR1, HMGB1, HLA-DRB1, THY1, DHFR2, EPRS1, AIF1, BIRC5, FCGR3A, PRKACG, IL15, FCGR3B, PRKACB, LAMP1,
PDGFRA, IL3, SHH, PRKACA, CTH, HAVCR1, FGF10, PCNA, FLT3, P2RY11, VCAM1, TLR1, RAD51, IFNA6, IFNA5, GRIN2B, IFNA4, IFNA16, UPK3B, IFNA7, IFNA14, IFNA21, IFNA10, FOLH1, IFNA8,
PTGS1, IFNA13, CD40LG, SCN11A, CCL20, MYC, DPP4, KDR, HYAL1, SV2A, GSR, PPAN-P2RY11, CDKN2A, RNASE6, CCR2, DHFR, FGF4, CNR2, NFE2L2, TH, NCF1, ZDHHC2, JAK2, DSG2, CD38,
OR2L5, CD5, CYP2C9, IRF3, CD28, KRT18, IL9, CXCL5, HTR3A, SLC12A5, CCK, MGAM, GSTP1, IL33, FGF3, SST, TYMP, PTX3, P2RX4, F7, CD74, HGF, PARP1, FLT1, TNFSF11,
NOX1, FGF9, ATM, NQO1, FGF6, SI, GNRH1, CD79A, HRAS, HP, CASP9, IL11, TLR9, FGF22, FGF16, TPMT, P2RX5, PDGFRB, DNAH8, HLA-C, FGF5, AMBP, FGF18, SLC6A4, ANXA5,
AR, FGF20, FGF17, CEACAM6, RAB27B, CST3, CHAT, COMT, AQP2, TLR3, ADRA1A, FGF8, CYP2C19, TAGLN3, ITGAX, STX2, PLG, NRTN, IDO2, GCG, RHOA, AGT, EPO, PTGER1, CAV1,
TRPC1, IL1R1, UCN, JAK1, HRH2, PTEN, FUT4, CD33, TNFRSF1A, HRH3, CXCL11, EIF2AK3, PNOC, LOC102723407, CASP8, BRAF, CALML4, GAD1, CALM3, NTS, CALML5, MAPK8, ASIC1, STAT1, AGER,
ADCYAP1R1, CALML6, TAGLN, IL22, SMAD2, CALML3, CDH17, TNFSF14, ITGB2, PIK3C3, SPP1, TXN, PRF1, CEACAM3, TAGLN2, SLC17A9, SERPINA1, LTA, CYP19A1, THBD, NPY, SELL, GAP43, SNRNP70, XDH,
GFRA2, TIMP1, TNFAIP6, SELE, CD63, CFH, FAAH, NR3C2, TP63, TOP1, PNLIP, HPGDS, CD22, KCNS1, GLI3, ST8SIA2, CCR7, SERPINE1, ANPEP, ASIC5, CD40, OXT, GSK3B, IL1RN, AMACR,
HTR1A, CSF1, HRH4, ABL1, ADORA2A, RBFOX3, LGALS3, GFAP, TNFSF10, TRPM7, THPO, ASPG, NAPA, SMAD3, TIA1, EDN1, HMMR, EFEMP1, SAA1, NR3C1, ERVW-1, SERPINC1, ITGB1, ALOX5, PYCARD,
CR2, SYP, SLC6A5, PGR, IRF7, LOX, H6PD, P2RX6, CD2, NOX4, CKB, CCL7, MYH14, ADRB2, ELN, SGTA, WT1, CNTN2, CACNA1C, GRM5, DNTT, ALDH1A1, CCR5, CLDN7, CD163,
GLB1, CKMT1B, TNFRSF8, MCOLN3, ORM1, LEP, IL16, CKM, ERV3-1, ERVFRD-1, G6PD, ITIH4, TIMP2, CLDN1, CKMT2, BCL2L1, ATP7A, LY96, HTR2A, STX18, PIK3C2A, CEACAM21, A2M, ALK, TRPC5,
ACO1, KRT19, CX3CR1, FASLG, ENO2, CXADR, PI3, TJP2, CD9, SLC32A1, MRC1, RRAD, CDC42, FCGR1A, CACNA1G, MUC2, GRM2, TRIM21, LPAR4, SPAM1, KRT8, SELP, VWF, EEF2, CLDN8,
SAA2, C5AR1, PANX1, GPR55, STX1A, EGR1, CTSG, IL2RA, HTRA1, BCR, ACHE, UCN2, FOXA1, CD27
